Gene set: LINC00265
Species: Homo sapiens
Database: Enrichr library lncHUB lncRNA Co-Expression
Set type: genes whose expression correlates most with the named gene across public RNA-seq samples
Resource: https://amp.pharm.mssm.edu/lnchub/

Genes (100):
RNF44, KLHL3, MAU2, CEP152, ZDHHC23, NPIPB3, PRR12, RBM25, NDOR1, INTS1, ATP6V0A4, FOXI2, SLC4A1, TMEM213, MAPKAPK5, NPIPA1, DMRT2, ZSCAN29, NPIPB4, RBM28, TCERG1, ZNF335, L3MBTL1, DIDO1, UVSSA,
ZNF646, GIGYF1, DUSP15, INSYN1, CRAMP1, ZNF142, GPATCH8, DBF4B, STAP1, TNRC18, LENG8, TRIM50, KMT2B, CLNK, NPIPB13, PLA2G4F, NCR3LG1, ANGEL1, ATP6V1G3, HCFC1, NBEAL2, POM121C, POM121, DENND4B, DEPDC5,
FBRSL1, MUC20, KRTAP5-8, INPPL1, DOT1L, BSND, CDK13, SRCAP, ZMIZ2, HSD11B2, GAK, FBXL18, NAA16, ATP6V0D2, ASB16, TBC1D14, TBC1D1, AGAP6, ATXN2, SLX4, SRRM2, CCDC93, RBM33, GARIN1A, NPIPB5,
FOXK1, SETD1B, EP400, MNT, MAVS, TSSK4, ATXN2L, FNBP4, TRIM73, USP42, SUGP2, ZNF169, KMT2D, ZNF316, PRDM4, MT-ND4L, FOXI1, ZNF8, PVALB, RALGPS1, FAM184B, LRCH4, TUBGCP6, INPP5E, ANKRD11
